SARS coronavirus nsp7-pp1a/pp1ab (gene: orf1ab) from Virus-Host PPI P-HIPSTer 2020
Homo sapiens, Enrichr library COVID-19 Related Gene Sets 2021

Set type: gene sets from coronavirus studies: infection signatures, host interactors and screen hits
Resource: https://maayanlab.cloud/covid19/

Genes (35):
- APP (amyloid beta precursor protein)
- B2M (beta-2-microglobulin)
- BAG3 (BAG cochaperone 3)
- BAIAP2L1 (BAR/IMD domain containing adaptor protein 2 like 1)
- BRCA1 (BRCA1 DNA repair associated)
- CALM1 (calmodulin 1)
- CTNNB1 (catenin beta 1)
- EP300 (EP300 lysine acetyltransferase)
- ESR1 (estrogen receptor 1)
- EZR (ezrin)
- FN1 (fibronectin 1)
- HBD (hemoglobin subunit delta)
- HBG1 (hemoglobin subunit gamma 1)
- HBM (hemoglobin subunit mu)
- HBQ1 (hemoglobin subunit theta 1)
- HSPA5 (heat shock protein family A (Hsp70) member 5)
- HSPA8 (heat shock protein family A (Hsp70) member 8)
- ING5 (inhibitor of growth family member 5)
- ISG15 (ISG15 ubiquitin like modifier)
- KALRN (kalirin RhoGEF kinase)
- MSN (moesin)
- PXN (paxillin)
- RAD23B (RAD23 nucleotide excision repair protein B)
- SFN (stratifin)
- SPTB (spectrin beta, erythrocytic)
- SPTBN1 (spectrin beta, non-erythrocytic 1)
- STAT1 (signal transducer and activator of transcription 1)
- UBB (ubiquitin B)
- UBC (ubiquitin C)
- YWHAB (tyrosine 3-monooxygenase/tryptophan 5-monooxygenase activation protein beta)
- YWHAE (tyrosine 3-monooxygenase/tryptophan 5-monooxygenase activation protein epsilon)
- YWHAG (tyrosine 3-monooxygenase/tryptophan 5-monooxygenase activation protein gamma)
- YWHAH (tyrosine 3-monooxygenase/tryptophan 5-monooxygenase activation protein eta)
- YWHAQ (tyrosine 3-monooxygenase/tryptophan 5-monooxygenase activation protein theta)
- YWHAZ (tyrosine 3-monooxygenase/tryptophan 5-monooxygenase activation protein zeta)
